dorsal aorta morphogenesis
Rattus norvegicus, Gene Ontology annotations

The process in which the anatomical structures of the dorsal aorta are generated and organized. The dorsal aorta is a blood vessel in a single-pass circulatory system that carries oxygenated blood from the gills to the rest of the body. In a single-pass circulatory system blood passes once through the heart to supply the body once.

Identifier: GO:0035912
Parent terms: is a aorta morphogenesis; part of dorsal aorta development
Aspect: biological process
Evidence codes: IEA electronic annotation; ISO sequence orthology

Genes annotated directly (3):
- Bmpr1a (bone morphogenetic protein receptor type 1A): involved in, IEA; ISO
- Hey2 (hes-related family bHLH transcription factor with YRPW motif 2): involved in, IEA; ISO
- Srf (serum response factor): acts upstream of or within, ISO

Genes annotated directly: involved in, ISO (5):
- Rbpj (recombination signal binding protein for immunoglobulin kappa J region)
- Acvrl1 (activin A receptor like type 1)
- Hey1 (hes-related family bHLH transcription factor with YRPW motif 1)
- Dll4 (delta like canonical Notch ligand 4)
- Eng (endoglin)
